Organism: Escherichia coli K-12
Source: Gene Ontology annotations
Aspect: molecular function
Evidence codes: EXP inferred from experiment; IDA direct assay; IEA electronic annotation

Genes annotated directly (4):
- aceK (isocitrate dehydrogenase kinase/phosphatase): enables, IDA PMID:8702587
- pphA (phosphoprotein phosphatase 1): enables, IEA
- pphB (phosphoprotein phosphatase 2): enables, IEA
- pphC: enables, EXP PMID:29967116; IEA

GO term: protein serine/threonine phosphatase activity
Catalysis of the reaction: protein serine phosphate + H2O = protein serine + phosphate, and protein threonine phosphate + H2O = protein threonine + phosphate.
Identifier: GO:0004722
Synonyms: serine/threonine specific protein phosphatase activity
Parent terms: is a phosphoprotein phosphatase activity
